Set: CNIH3-AS2
Species: Homo sapiens
Database: Enrichr library lncHUB lncRNA Co-Expression
Set type: genes whose expression correlates most with the named gene across public RNA-seq samples
Resource: https://amp.pharm.mssm.edu/lnchub/

Genes (100):
LOXL3, TIMP2, FNTB, EMP3, FARP2, ZCCHC17, MIA-RAB4B, PLEKHO2, CYTH3, BMP8B, C11orf24, SNCA, LZTS1, MFSD12, LSM10, SEMA7A, ST3GAL6, CHST11, GYPC, SLC45A2, C1orf216, SELENON, PARVB, LOXL4, CAVIN3,
C10orf90, MELTF, PHC2, TRIM51, ANXA5, CNPY4, ALX1, MMP17, LGALS1, MMP14, CHCHD6, SLC35B4, CNIH3, SH3TC2, TRIB2, MAD1L1, CMTM3, SRM, HTRA2, COPS8, LIMK1, ITIH6, YKT6, CALU, SERPINE2,
FAM78B, SCFD2, FOXD3, TMEM229B, GAL3ST4, NRP2, TMEM158, SRPX, TTL, LUZP6, OPN1SW, CDH19, SMIM29, SRGAP2, MOK, PPP1R18, C8orf48, S100B, MIA, SYDE1, CD63, SDC3, C8orf58, PSEN2, VIM,
TRPV2, ABCF2, SLC20A1, POLR3G, KIAA1549L, ACOT7, EXTL1, STK10, ETV5, CTXND1, BIN3, PLOD3, CDK5, SPRY4, AGAP3, SLC24A5, FKBP7, TYR, SOX10, EFCAB9, ARPC1B, CEP295NL, MC1R, AP1S2, LCTL
